EHF (ETS homologous factor)
Homo sapiens, ChEA3 tissue library, fibroblast

Content: genes co-expressed with the factor in samples of this tissue

Co-expressed genes (300):
TACSTD2, KRT16, KLK5, S100A9, KRT6A, PDZK1IP1, IVL, KRT31, KLK7, CEACAM6, C1orf116, RHCG, LY6D, KRT23, KRT77, KRT14, CXorf49, CXorf49B, KLK8, PGLYRP4, KRT15, KRT6B, CWH43, KRT16P5, LGALS7B,
DEFB1, TRIM29, CLCA4, CARD18, SCEL, SERPINB13, KRT16P6, KRT75, VGLL1, SPINK5, RP11-1223D19.6, SERPINB5, S100A14, LCN2, KLK6, KRT6C, DSG3, KRT17, CALML5, SAA2, MRGPRX3, FXYD3, ALDH1A3, KRT13, S100A7,
IRF6, S100A8, EVPL, KRT5, GNA15, CALML3, SFN, LAIR2, PKP1, CLDN8, S100A2, SPRR1B, PRSS22, COXFA4L3, TNP1, ITGB6, LGALS7, SAA2-SAA4, IL1B, RHOV, PSCA, DUOXA1, ANXA8, SOWAHB, LAMB3,
SLC16A6, IFNK, SERPINB4, PNLIPRP3, KRT16P3, SERPINA12, GPR87, LCE2C, KLK13, TCHHL1, TNFSF15, LCE6A, LAD1, MPZL2, SERPINB3, CSF2, SLC6A14, RARRES1, VTCN1, IL1A, FRG2FP, MAB21L4, CEACAM7, ADGRF4, GJB6,
FGFBP1, S100P, EPS8L1, ST14, PRR15L, LAMC2, AMPD3, BCL2A1, HCAR2, DAPP1, GJB3, FAT2, TGFA, DSG1, S100A7A, ATP13A4, DSC3, AC073135.3, KRT16P4, PI3, HEPHL1, IGFL1, MUCL1, SLCO1B3, RP11-447E20.1,
DSC1, IFI27, SLC6A15, SPANXN4, TNFSF10, SAA4, TP63, SDR16C5, MYO5B, ATP13A3, CSF3, ZP4, ARHGEF37, UGT1A5, KRT16P2, RAD23BP3, DNER, CCL28, RP11-566K19.11, TNS4, WFDC5, OVOL1, ARB2BP, TRPV6, GJB5,
G0S2, DSC2, SERPIND1, SAA1, ACOD1, NAMPT, CLCA2, TNIP1, CAB39, FGF2, PLOD2, OGFRL1, IGHV1OR15-6, MCL1, CTSS, BMAL2, GJB4, IER3, IFFO2, TFRC, CERS3, RP11-402P6.12, SDR42E1P4, SPRR4, DCBLD2,
COL17A1, KRT17P1, CST6, PGLYRP3, MYH14, CXCL1, CDCP1, LAMA3, LCE2B, IL18, SLC39A2, SPRR1A, KLK10, IL1RN, PKP3, PIP, ZC3H12A, ITGB4, LIPK, ENC1, MMP7, RNASE7, LCE2D, VAMP8, CCL20,
MRPL49P2, IRX4, SPRED1, NLRP3, IGHV7-81, BNC1, PPIF, OR8D1, GPA33, ERRFI1, C2CD2, SERPINB2, PRKD3, PTPRE, TYMP, PANX1, ASCL4, CXCL8, TAGLN3, IL38, SRGN, SACS, IRAK3, CCL3, SOX9,
SLC20A1, INHBA, ABCA12, EPGN, HLA-F, CXCL11, SUCO, CXCL3, ANXA8L1, DDX60, CRISP3, TDO2, CCR7, UHMK1, PLCH2, ACSL1, CD86, CCL4, PTPN12, KRT80, RAB27B, DEFB4B, GABRA2, DDX53, FRMD3,
CSTA, KLK9, NAB1, IPO7, CRYBG2, GPR84, GZMB, HSPA8, MMP3, CLDN4, ANTXR2, RP1-172H20.4, SAMD9, C1orf74, JUP, SLC39A14, CD53, CD2, STEAP2, AHCTF1, NOD2, JUN, IL6, CDK17, ICAM1,
LILRA3, MUC16, MMP12, KCTD4, GALNT3, NRIP1, TNFRSF21, CXCL6, IRAK2, MME, EPSTI1, ZNF697, GZMH, SRPK1, AFAP1L2, ANXA3, SERPINA9, NUMB, DOCK4, VNN1, USP12, IKZF1, ZFHX3, DDX21, ETS1
